Factor: CEBPB (CCAAT enhancer binding protein beta) (part 5 of 13)
Species: Homo sapiens
Database: GTRD 20.06
Method: at least one ChIP-seq meta-cluster of the factor in the promoter, -1000 to +100 bp from the transcription start site

Bound genes, continued:
ENSG00000232702, ENSG00000232709, ENSG00000232713, ENSG00000232725, ENSG00000232727, ENSG00000232728, ENSG00000232734, ENSG00000232735, ENSG00000232739, ENSG00000232756, ENSG00000232757, ENSG00000232765, ENSG00000232768, ENSG00000232783, ENSG00000232786, ENSG00000232787, ENSG00000232788, ENSG00000232805, ENSG00000232807, ENSG00000232815, ENSG00000232823, ENSG00000232835, ENSG00000232848, ENSG00000232849, ENSG00000232855,
ENSG00000232857, ENSG00000232874, ENSG00000232875, ENSG00000232879, ENSG00000232882, ENSG00000232885, ENSG00000232897, ENSG00000232908, ENSG00000232909, ENSG00000232912, ENSG00000232917, ENSG00000232931, ENSG00000232947, ENSG00000232970, ENSG00000232979, ENSG00000232983, ENSG00000232989, ENSG00000232999, ENSG00000233018, ENSG00000233025, ENSG00000233033, ENSG00000233036, ENSG00000233037, ENSG00000233038, ENSG00000233040,
ENSG00000233044, ENSG00000233045, ENSG00000233047, ENSG00000233058, ENSG00000233063, ENSG00000233070, ENSG00000233081, ENSG00000233098, ENSG00000233109, ENSG00000233111, ENSG00000233117, ENSG00000233118, ENSG00000233162, ENSG00000233189, ENSG00000233203, ENSG00000233211, ENSG00000233235, ENSG00000233236, ENSG00000233246, ENSG00000233255, ENSG00000233263, ENSG00000233264, ENSG00000233270, ENSG00000233272, ENSG00000233275,
ENSG00000233278, ENSG00000233292, ENSG00000233299, ENSG00000233318, ENSG00000233328, ENSG00000233333, ENSG00000233349, ENSG00000233352, ENSG00000233366, ENSG00000233381, ENSG00000233387, ENSG00000233396, ENSG00000233402, ENSG00000233419, ENSG00000233438, ENSG00000233444, ENSG00000233454, ENSG00000233456, ENSG00000233457, ENSG00000233460, ENSG00000233464, ENSG00000233483, ENSG00000233484, ENSG00000233487, ENSG00000233491,
ENSG00000233499, ENSG00000233509, ENSG00000233514, ENSG00000233528, ENSG00000233529, ENSG00000233541, ENSG00000233543, ENSG00000233545, ENSG00000233547, ENSG00000233549, ENSG00000233557, ENSG00000233575, ENSG00000233578, ENSG00000233581, ENSG00000233588, ENSG00000233590, ENSG00000233613, ENSG00000233626, ENSG00000233639, ENSG00000233648, ENSG00000233659, ENSG00000233661, ENSG00000233664, ENSG00000233672, ENSG00000233703,
ENSG00000233711, ENSG00000233716, ENSG00000233720, ENSG00000233723, ENSG00000233727, ENSG00000233730, ENSG00000233747, ENSG00000233766, ENSG00000233780, ENSG00000233782, ENSG00000233797, ENSG00000233805, ENSG00000233806, ENSG00000233820, ENSG00000233825, ENSG00000233830, ENSG00000233836, ENSG00000233840, ENSG00000233848, ENSG00000233851, ENSG00000233854, ENSG00000233858, ENSG00000233868, ENSG00000233871, ENSG00000233885,
ENSG00000233891, ENSG00000233908, ENSG00000233928, ENSG00000233933, ENSG00000233934, ENSG00000233937, ENSG00000233966, ENSG00000233971, ENSG00000233975, ENSG00000233990, ENSG00000233995, ENSG00000233996, ENSG00000234017, ENSG00000234026, ENSG00000234041, ENSG00000234061, ENSG00000234062, ENSG00000234071, ENSG00000234076, ENSG00000234087, ENSG00000234115, ENSG00000234119, ENSG00000234142, ENSG00000234174, ENSG00000234177,
ENSG00000234193, ENSG00000234204, ENSG00000234206, ENSG00000234233, ENSG00000234259, ENSG00000234261, ENSG00000234262, ENSG00000234268, ENSG00000234274, ENSG00000234281, ENSG00000234282, ENSG00000234311, ENSG00000234323, ENSG00000234336, ENSG00000234340, ENSG00000234349, ENSG00000234350, ENSG00000234352, ENSG00000234360, ENSG00000234391, ENSG00000234421, ENSG00000234425, ENSG00000234476, ENSG00000234478, ENSG00000234489,
ENSG00000234494, ENSG00000234496, ENSG00000234502, ENSG00000234509, ENSG00000234513, ENSG00000234518, ENSG00000234534, ENSG00000234535, ENSG00000234551, ENSG00000234556, ENSG00000234568, ENSG00000234569, ENSG00000234570, ENSG00000234571, ENSG00000234595, ENSG00000234607, ENSG00000234614, ENSG00000234617, ENSG00000234620, ENSG00000234624, ENSG00000234625, ENSG00000234647, ENSG00000234648, ENSG00000234658, ENSG00000234678,
ENSG00000234680, ENSG00000234683, ENSG00000234685, ENSG00000234688, ENSG00000234690, ENSG00000234695, ENSG00000234717, ENSG00000234724, ENSG00000234758, ENSG00000234766, ENSG00000234767, ENSG00000234772, ENSG00000234773, ENSG00000234784, ENSG00000234800, ENSG00000234811, ENSG00000234813, ENSG00000234814, ENSG00000234816, ENSG00000234819, ENSG00000234821, ENSG00000234832, ENSG00000234835, ENSG00000234862, ENSG00000234894,
ENSG00000234896, ENSG00000234898, ENSG00000234907, ENSG00000234927, ENSG00000234928, ENSG00000234931, ENSG00000234961, ENSG00000234967, ENSG00000235008, ENSG00000235010, ENSG00000235013, ENSG00000235015, ENSG00000235020, ENSG00000235021, ENSG00000235035, ENSG00000235040, ENSG00000235042, ENSG00000235043, ENSG00000235045, ENSG00000235050, ENSG00000235058, ENSG00000235069, ENSG00000235079, ENSG00000235081, ENSG00000235082,
ENSG00000235083, ENSG00000235084, ENSG00000235088, ENSG00000235090, ENSG00000235102, ENSG00000235115, ENSG00000235121, ENSG00000235137, ENSG00000235148, ENSG00000235151, ENSG00000235159, ENSG00000235181, ENSG00000235182, ENSG00000235190, ENSG00000235200, ENSG00000235205, ENSG00000235211, ENSG00000235214, ENSG00000235218, ENSG00000235237, ENSG00000235238, ENSG00000235243, ENSG00000235266, ENSG00000235297, ENSG00000235298,
ENSG00000235308, ENSG00000235316, ENSG00000235319, ENSG00000235332, ENSG00000235338, ENSG00000235347, ENSG00000235349, ENSG00000235352, ENSG00000235354, ENSG00000235361, ENSG00000235366, ENSG00000235369, ENSG00000235371, ENSG00000235408, ENSG00000235411, ENSG00000235416, ENSG00000235420, ENSG00000235431, ENSG00000235438, ENSG00000235469, ENSG00000235494, ENSG00000235497, ENSG00000235501, ENSG00000235512, ENSG00000235513,
ENSG00000235514, ENSG00000235518, ENSG00000235522, ENSG00000235532, ENSG00000235554, ENSG00000235559, ENSG00000235586, ENSG00000235587, ENSG00000235594, ENSG00000235606, ENSG00000235609, ENSG00000235617, ENSG00000235619, ENSG00000235628, ENSG00000235636, ENSG00000235645, ENSG00000235647, ENSG00000235655, ENSG00000235672, ENSG00000235674, ENSG00000235720, ENSG00000235729, ENSG00000235734, ENSG00000235746, ENSG00000235748,
ENSG00000235763, ENSG00000235790, ENSG00000235804, ENSG00000235816, ENSG00000235829, ENSG00000235848, ENSG00000235859, ENSG00000235871, ENSG00000235901, ENSG00000235910, ENSG00000235911, ENSG00000235944, ENSG00000235945, ENSG00000235964, ENSG00000235967, ENSG00000235968, ENSG00000235988, ENSG00000235992, ENSG00000235994, ENSG00000236008, ENSG00000236015, ENSG00000236017, ENSG00000236018, ENSG00000236021, ENSG00000236025,
ENSG00000236030, ENSG00000236053, ENSG00000236060, ENSG00000236068, ENSG00000236073, ENSG00000236086, ENSG00000236090, ENSG00000236105, ENSG00000236107, ENSG00000236115, ENSG00000236121, ENSG00000236136, ENSG00000236146, ENSG00000236153, ENSG00000236156, ENSG00000236164, ENSG00000236165, ENSG00000236168, ENSG00000236172, ENSG00000236176, ENSG00000236200, ENSG00000236208, ENSG00000236216, ENSG00000236217, ENSG00000236244,
ENSG00000236248, ENSG00000236258, ENSG00000236269, ENSG00000236274, ENSG00000236277, ENSG00000236292, ENSG00000236307, ENSG00000236318, ENSG00000236333, ENSG00000236337, ENSG00000236341, ENSG00000236343, ENSG00000236347, ENSG00000236349, ENSG00000236352, ENSG00000236354, ENSG00000236360, ENSG00000236375, ENSG00000236382, ENSG00000236420, ENSG00000236440, ENSG00000236442, ENSG00000236456, ENSG00000236480, ENSG00000236505,
ENSG00000236514, ENSG00000236519, ENSG00000236527, ENSG00000236533, ENSG00000236539, ENSG00000236540, ENSG00000236549, ENSG00000236550, ENSG00000236555, ENSG00000236591, ENSG00000236596, ENSG00000236612, ENSG00000236617, ENSG00000236621, ENSG00000236643, ENSG00000236646, ENSG00000236648, ENSG00000236677, ENSG00000236683, ENSG00000236686, ENSG00000236703, ENSG00000236712, ENSG00000236739, ENSG00000236750, ENSG00000236751,
ENSG00000236777, ENSG00000236807, ENSG00000236818, ENSG00000236828, ENSG00000236847, ENSG00000236850, ENSG00000236857, ENSG00000236858, ENSG00000236861, ENSG00000236867, ENSG00000236894, ENSG00000236900, ENSG00000236908, ENSG00000236911, ENSG00000236928, ENSG00000236930, ENSG00000236936, ENSG00000236940, ENSG00000236944, ENSG00000236960, ENSG00000236972, ENSG00000236993, ENSG00000236998, ENSG00000237004, ENSG00000237021,
ENSG00000237025, ENSG00000237039, ENSG00000237054, ENSG00000237074, ENSG00000237077, ENSG00000237089, ENSG00000237092, ENSG00000237099, ENSG00000237118, ENSG00000237126, ENSG00000237127, ENSG00000237138, ENSG00000237158, ENSG00000237163, ENSG00000237166, ENSG00000237174, ENSG00000237193, ENSG00000237194, ENSG00000237211, ENSG00000237234, ENSG00000237251, ENSG00000237273, ENSG00000237274, ENSG00000237276, ENSG00000237294,
ENSG00000237298, ENSG00000237301, ENSG00000237319, ENSG00000237323, ENSG00000237331, ENSG00000237352, ENSG00000237361, ENSG00000237373, ENSG00000237380, ENSG00000237389, ENSG00000237396, ENSG00000237398, ENSG00000237417, ENSG00000237436, ENSG00000237453, ENSG00000237470, ENSG00000237494, ENSG00000237499, ENSG00000237514, ENSG00000237522, ENSG00000237525, ENSG00000237529, ENSG00000237530, ENSG00000237550, ENSG00000237552,
ENSG00000237557, ENSG00000237580, ENSG00000237585, ENSG00000237586, ENSG00000237590, ENSG00000237617, ENSG00000237620, ENSG00000237631, ENSG00000237637, ENSG00000237643, ENSG00000237646, ENSG00000237655, ENSG00000237668, ENSG00000237670, ENSG00000237672, ENSG00000237674, ENSG00000237691, ENSG00000237704, ENSG00000237705, ENSG00000237719, ENSG00000237748, ENSG00000237753, ENSG00000237758, ENSG00000237775, ENSG00000237797,
ENSG00000237801, ENSG00000237810, ENSG00000237831, ENSG00000237835, ENSG00000237842, ENSG00000237844, ENSG00000237849, ENSG00000237854, ENSG00000237860, ENSG00000237864, ENSG00000237875, ENSG00000237877, ENSG00000237879, ENSG00000237882, ENSG00000237885, ENSG00000237888, ENSG00000237892, ENSG00000237901, ENSG00000237923, ENSG00000237934, ENSG00000237939, ENSG00000237940, ENSG00000237945, ENSG00000237947, ENSG00000237953,
ENSG00000237955, ENSG00000237974, ENSG00000237978, ENSG00000237980, ENSG00000237982, ENSG00000237990, ENSG00000238013, ENSG00000238018, ENSG00000238021, ENSG00000238040, ENSG00000238041, ENSG00000238042, ENSG00000238045, ENSG00000238048, ENSG00000238061, ENSG00000238066, ENSG00000238077, ENSG00000238081, ENSG00000238094, ENSG00000238123, ENSG00000238131, ENSG00000238132, ENSG00000238137, ENSG00000238139, ENSG00000238141,
ENSG00000238143, ENSG00000238156, ENSG00000238164, ENSG00000238165, ENSG00000238166, ENSG00000238190, ENSG00000238220, ENSG00000238221, ENSG00000238225, ENSG00000238231, ENSG00000238246, ENSG00000238266, ENSG00000238279, ENSG00000238285, ENSG00000238287, ENSG00000238290, ENSG00000238344, ENSG00000238755, ENSG00000239112, ENSG00000239203, ENSG00000239207, ENSG00000239210, ENSG00000239227, ENSG00000239238, ENSG00000239254,
ENSG00000239265, ENSG00000239280, ENSG00000239293, ENSG00000239332, ENSG00000239351, ENSG00000239395, ENSG00000239405, ENSG00000239432, ENSG00000239435, ENSG00000239445, ENSG00000239453, ENSG00000239455, ENSG00000239465, ENSG00000239500, ENSG00000239510, ENSG00000239523, ENSG00000239607, ENSG00000239626, ENSG00000239659, ENSG00000239736, ENSG00000239804, ENSG00000239809, ENSG00000239828, ENSG00000239831, ENSG00000239873,
ENSG00000239899, ENSG00000239911, ENSG00000239912, ENSG00000239924, ENSG00000239926, ENSG00000239941, ENSG00000239944, ENSG00000239967, ENSG00000239969, ENSG00000239978, ENSG00000239985, ENSG00000240002, ENSG00000240027, ENSG00000240033, ENSG00000240040, ENSG00000240050, ENSG00000240052, ENSG00000240063, ENSG00000240097, ENSG00000240107, ENSG00000240122, ENSG00000240131, ENSG00000240163, ENSG00000240216, ENSG00000240231,
ENSG00000240244, ENSG00000240246, ENSG00000240291, ENSG00000240298, ENSG00000240328, ENSG00000240359, ENSG00000240375, ENSG00000240416, ENSG00000240459, ENSG00000240471, ENSG00000240477, ENSG00000240513, ENSG00000240535, ENSG00000240568, ENSG00000240634, ENSG00000240666, ENSG00000240667, ENSG00000240708, ENSG00000240759, ENSG00000240774, ENSG00000240790, ENSG00000240793, ENSG00000240869, ENSG00000240875, ENSG00000240914,
ENSG00000240960, ENSG00000240970, ENSG00000240992, ENSG00000241026, ENSG00000241057, ENSG00000241098, ENSG00000241101, ENSG00000241102, ENSG00000241103, ENSG00000241143, ENSG00000241146, ENSG00000241202, ENSG00000241257, ENSG00000241295, ENSG00000241305, ENSG00000241358, ENSG00000241362, ENSG00000241383, ENSG00000241411, ENSG00000241416, ENSG00000241418, ENSG00000241439, ENSG00000241462, ENSG00000241464, ENSG00000241473,
ENSG00000241499, ENSG00000241532, ENSG00000241547, ENSG00000241572, ENSG00000241573, ENSG00000241592, ENSG00000241621, ENSG00000241627, ENSG00000241640, ENSG00000241721, ENSG00000241723, ENSG00000241738, ENSG00000241743, ENSG00000241777, ENSG00000241790, ENSG00000241810, ENSG00000241815, ENSG00000241879, ENSG00000241907, ENSG00000241913, ENSG00000241932, ENSG00000241947, ENSG00000241975, ENSG00000241990, ENSG00000241991,
ENSG00000242041, ENSG00000242073, ENSG00000242097, ENSG00000242136, ENSG00000242140, ENSG00000242147, ENSG00000242151, ENSG00000242152, ENSG00000242154, ENSG00000242162, ENSG00000242180, ENSG00000242198, ENSG00000242206, ENSG00000242242, ENSG00000242244, ENSG00000242246, ENSG00000242262, ENSG00000242267, ENSG00000242308, ENSG00000242314, ENSG00000242337, ENSG00000242353, ENSG00000242365, ENSG00000242366, ENSG00000242444,
ENSG00000242531, ENSG00000242537, ENSG00000242552, ENSG00000242573, ENSG00000242598, ENSG00000242640, ENSG00000242660, ENSG00000242683, ENSG00000242686, ENSG00000242687, ENSG00000242703, ENSG00000242727, ENSG00000242729, ENSG00000242759, ENSG00000242770, ENSG00000242791, ENSG00000242797, ENSG00000242911, ENSG00000242925, ENSG00000242951, ENSG00000242992, ENSG00000243024, ENSG00000243025, ENSG00000243044, ENSG00000243058,
ENSG00000243095, ENSG00000243193, ENSG00000243243, ENSG00000243280, ENSG00000243300, ENSG00000243304, ENSG00000243349, ENSG00000243385, ENSG00000243402, ENSG00000243403, ENSG00000243440, ENSG00000243479, ENSG00000243494, ENSG00000243495, ENSG00000243538, ENSG00000243583, ENSG00000243635, ENSG00000243659, ENSG00000243675, ENSG00000243694, ENSG00000243696, ENSG00000243744, ENSG00000243766, ENSG00000243810, ENSG00000243828,
ENSG00000243831, ENSG00000243864, ENSG00000243877, ENSG00000243961, ENSG00000243993, ENSG00000243995, ENSG00000244036, ENSG00000244086, ENSG00000244088, ENSG00000244167, ENSG00000244183, ENSG00000244193, ENSG00000244213, ENSG00000244239, ENSG00000244247, ENSG00000244255, ENSG00000244273, ENSG00000244281, ENSG00000244283, ENSG00000244295, ENSG00000244300, ENSG00000244301, ENSG00000244321, ENSG00000244358, ENSG00000244381,
ENSG00000244382, ENSG00000244471, ENSG00000244479, ENSG00000244493, ENSG00000244513, ENSG00000244538, ENSG00000244559, ENSG00000244560, ENSG00000244573, ENSG00000244619, ENSG00000244627, ENSG00000244641, ENSG00000244642, ENSG00000244649, ENSG00000244652, ENSG00000244657, ENSG00000244668, ENSG00000244712, ENSG00000244730, ENSG00000244879, ENSG00000244932, ENSG00000245059, ENSG00000245261, ENSG00000245281, ENSG00000245322,
ENSG00000245330, ENSG00000245526, ENSG00000245552, ENSG00000245694, ENSG00000245750, ENSG00000245768, ENSG00000245904, ENSG00000245910, ENSG00000245958, ENSG00000245970, ENSG00000246115, ENSG00000246250, ENSG00000246263, ENSG00000246283, ENSG00000246323, ENSG00000246334, ENSG00000246560, ENSG00000246575, ENSG00000246877, ENSG00000246889, ENSG00000247199, ENSG00000247311, ENSG00000247317, ENSG00000247324, ENSG00000247373,
ENSG00000247570, ENSG00000247699, ENSG00000247735, ENSG00000247844, ENSG00000247853, ENSG00000247872, ENSG00000247903, ENSG00000248050, ENSG00000248092, ENSG00000248101, ENSG00000248113, ENSG00000248117, ENSG00000248121, ENSG00000248138, ENSG00000248145, ENSG00000248160, ENSG00000248161, ENSG00000248162, ENSG00000248170, ENSG00000248184, ENSG00000248192, ENSG00000248215, ENSG00000248222, ENSG00000248227, ENSG00000248231,
ENSG00000248235, ENSG00000248236, ENSG00000248245, ENSG00000248275, ENSG00000248283, ENSG00000248288, ENSG00000248293, ENSG00000248305, ENSG00000248334, ENSG00000248336, ENSG00000248343, ENSG00000248347, ENSG00000248349, ENSG00000248350, ENSG00000248408, ENSG00000248426, ENSG00000248444, ENSG00000248456, ENSG00000248457, ENSG00000248458, ENSG00000248461, ENSG00000248493, ENSG00000248503, ENSG00000248510, ENSG00000248515,
ENSG00000248528, ENSG00000248537, ENSG00000248538, ENSG00000248539, ENSG00000248552, ENSG00000248574, ENSG00000248577, ENSG00000248587, ENSG00000248635, ENSG00000248637, ENSG00000248640, ENSG00000248641, ENSG00000248651, ENSG00000248652, ENSG00000248674, ENSG00000248682, ENSG00000248687, ENSG00000248692, ENSG00000248693, ENSG00000248705, ENSG00000248708, ENSG00000248711, ENSG00000248715, ENSG00000248716, ENSG00000248727,
ENSG00000248739, ENSG00000248740, ENSG00000248745, ENSG00000248752, ENSG00000248763, ENSG00000248772, ENSG00000248795, ENSG00000248830, ENSG00000248846, ENSG00000248853, ENSG00000248867, ENSG00000248878, ENSG00000248884, ENSG00000248895, ENSG00000248909, ENSG00000248911, ENSG00000248916, ENSG00000248924, ENSG00000248925, ENSG00000248926, ENSG00000248942, ENSG00000248966, ENSG00000248979, ENSG00000248986, ENSG00000248987,
ENSG00000248993, ENSG00000248996, ENSG00000249019, ENSG00000249026, ENSG00000249031, ENSG00000249049, ENSG00000249051, ENSG00000249055, ENSG00000249056, ENSG00000249057, ENSG00000249065, ENSG00000249069, ENSG00000249071, ENSG00000249072, ENSG00000249085, ENSG00000249092, ENSG00000249096, ENSG00000249135, ENSG00000249140, ENSG00000249141, ENSG00000249149, ENSG00000249157, ENSG00000249183, ENSG00000249189, ENSG00000249203,
ENSG00000249206, ENSG00000249209, ENSG00000249210, ENSG00000249216, ENSG00000249226, ENSG00000249238, ENSG00000249240, ENSG00000249249, ENSG00000249253, ENSG00000249255, ENSG00000249257, ENSG00000249264, ENSG00000249266, ENSG00000249270, ENSG00000249278, ENSG00000249283, ENSG00000249287, ENSG00000249289, ENSG00000249290, ENSG00000249301, ENSG00000249302, ENSG00000249307, ENSG00000249311, ENSG00000249312, ENSG00000249330,
ENSG00000249332, ENSG00000249333, ENSG00000249352, ENSG00000249357, ENSG00000249367, ENSG00000249372, ENSG00000249406, ENSG00000249407, ENSG00000249416, ENSG00000249423, ENSG00000249425, ENSG00000249433, ENSG00000249452, ENSG00000249460, ENSG00000249494, ENSG00000249519, ENSG00000249539, ENSG00000249540, ENSG00000249545, ENSG00000249557, ENSG00000249572, ENSG00000249582, ENSG00000249590, ENSG00000249600, ENSG00000249623,
ENSG00000249650, ENSG00000249669, ENSG00000249673, ENSG00000249679, ENSG00000249692, ENSG00000249721, ENSG00000249735, ENSG00000249738, ENSG00000249740, ENSG00000249743, ENSG00000249745, ENSG00000249746, ENSG00000249761, ENSG00000249763, ENSG00000249766, ENSG00000249771, ENSG00000249773, ENSG00000249776, ENSG00000249786, ENSG00000249798, ENSG00000249799, ENSG00000249819, ENSG00000249820, ENSG00000249829, ENSG00000249830,
ENSG00000249843, ENSG00000249844, ENSG00000249860, ENSG00000249881, ENSG00000249898, ENSG00000249901, ENSG00000249920, ENSG00000249927, ENSG00000249930, ENSG00000249942, ENSG00000249955, ENSG00000249956, ENSG00000249960, ENSG00000249965, ENSG00000249967, ENSG00000249970, ENSG00000249976, ENSG00000249985, ENSG00000249996, ENSG00000250011, ENSG00000250027, ENSG00000250038, ENSG00000250039, ENSG00000250045, ENSG00000250048,
ENSG00000250049, ENSG00000250061, ENSG00000250080, ENSG00000250091, ENSG00000250100, ENSG00000250129, ENSG00000250156, ENSG00000250159, ENSG00000250162, ENSG00000250166, ENSG00000250169, ENSG00000250182, ENSG00000250183, ENSG00000250189, ENSG00000250190, ENSG00000250191, ENSG00000250194, ENSG00000250195, ENSG00000250202, ENSG00000250222, ENSG00000250231, ENSG00000250243, ENSG00000250250, ENSG00000250253, ENSG00000250264,
ENSG00000250271, ENSG00000250272, ENSG00000250277, ENSG00000250282, ENSG00000250299, ENSG00000250304, ENSG00000250309, ENSG00000250313, ENSG00000250319, ENSG00000250325, ENSG00000250329, ENSG00000250330, ENSG00000250331, ENSG00000250340, ENSG00000250341, ENSG00000250343, ENSG00000250346, ENSG00000250348, ENSG00000250349, ENSG00000250357, ENSG00000250359, ENSG00000250362, ENSG00000250377, ENSG00000250391, ENSG00000250400,
ENSG00000250403, ENSG00000250411, ENSG00000250422, ENSG00000250424, ENSG00000250441, ENSG00000250455, ENSG00000250472, ENSG00000250474, ENSG00000250482, ENSG00000250494, ENSG00000250496, ENSG00000250500, ENSG00000250519, ENSG00000250522, ENSG00000250523, ENSG00000250538, ENSG00000250546, ENSG00000250562, ENSG00000250564, ENSG00000250573, ENSG00000250576, ENSG00000250587, ENSG00000250599, ENSG00000250600, ENSG00000250602,
ENSG00000250603, ENSG00000250612, ENSG00000250620, ENSG00000250629, ENSG00000250634, ENSG00000250642, ENSG00000250644, ENSG00000250645, ENSG00000250658, ENSG00000250666, ENSG00000250667, ENSG00000250678, ENSG00000250698, ENSG00000250703, ENSG00000250711, ENSG00000250715, ENSG00000250721, ENSG00000250725, ENSG00000250727, ENSG00000250740, ENSG00000250762, ENSG00000250770, ENSG00000250801, ENSG00000250815, ENSG00000250826,
ENSG00000250828, ENSG00000250839, ENSG00000250847, ENSG00000250853, ENSG00000250857, ENSG00000250862, ENSG00000250863, ENSG00000250877, ENSG00000250891, ENSG00000250896, ENSG00000250900, ENSG00000250906, ENSG00000250910, ENSG00000250913, ENSG00000250914, ENSG00000250921, ENSG00000250929, ENSG00000250933, ENSG00000250938, ENSG00000250940, ENSG00000250942, ENSG00000250962, ENSG00000250973, ENSG00000251003, ENSG00000251012,
ENSG00000251015, ENSG00000251038, ENSG00000251062, ENSG00000251066, ENSG00000251079, ENSG00000251123, ENSG00000251131, ENSG00000251135, ENSG00000251148, ENSG00000251151, ENSG00000251159, ENSG00000251164, ENSG00000251171, ENSG00000251174, ENSG00000251182, ENSG00000251204, ENSG00000251209, ENSG00000251215, ENSG00000251244, ENSG00000251249, ENSG00000251250, ENSG00000251253, ENSG00000251254, ENSG00000251276, ENSG00000251279,
ENSG00000251284, ENSG00000251285, ENSG00000251288, ENSG00000251291, ENSG00000251298, ENSG00000251299, ENSG00000251301, ENSG00000251304, ENSG00000251309, ENSG00000251317, ENSG00000251325, ENSG00000251348, ENSG00000251357, ENSG00000251360, ENSG00000251361, ENSG00000251368, ENSG00000251374, ENSG00000251396, ENSG00000251401, ENSG00000251405, ENSG00000251418, ENSG00000251435, ENSG00000251437, ENSG00000251438, ENSG00000251445,
ENSG00000251467, ENSG00000251484, ENSG00000251485, ENSG00000251504, ENSG00000251508, ENSG00000251513, ENSG00000251518, ENSG00000251521, ENSG00000251523, ENSG00000251526, ENSG00000251529, ENSG00000251535, ENSG00000251537, ENSG00000251550, ENSG00000251552, ENSG00000251553, ENSG00000251569, ENSG00000251584, ENSG00000251593, ENSG00000251619, ENSG00000251623, ENSG00000251627, ENSG00000251635, ENSG00000251636, ENSG00000251648,
ENSG00000251670, ENSG00000251675, ENSG00000251680, ENSG00000251682, ENSG00000251685, ENSG00000251735, ENSG00000251744, ENSG00000251778, ENSG00000251802, ENSG00000251844, ENSG00000251999, ENSG00000252011, ENSG00000252045, ENSG00000252136, ENSG00000252139, ENSG00000252190, ENSG00000252192, ENSG00000252200, ENSG00000252204, ENSG00000252211, ENSG00000252230, ENSG00000252238, ENSG00000252249, ENSG00000252284, ENSG00000252296,
ENSG00000252408, ENSG00000252409, ENSG00000252410, ENSG00000252425, ENSG00000252461, ENSG00000252473, ENSG00000252537, ENSG00000252550, ENSG00000252574, ENSG00000252690, ENSG00000252719, ENSG00000252787, ENSG00000252804, ENSG00000252824, ENSG00000252868, ENSG00000253047, ENSG00000253049, ENSG00000253072, ENSG00000253086, ENSG00000253100, ENSG00000253102, ENSG00000253111, ENSG00000253114, ENSG00000253120, ENSG00000253125,
ENSG00000253133, ENSG00000253144, ENSG00000253172, ENSG00000253173, ENSG00000253178, ENSG00000253180, ENSG00000253181, ENSG00000253186, ENSG00000253196, ENSG00000253198, ENSG00000253204, ENSG00000253216, ENSG00000253217, ENSG00000253224, ENSG00000253226, ENSG00000253227, ENSG00000253232, ENSG00000253234, ENSG00000253236, ENSG00000253257, ENSG00000253273, ENSG00000253290, ENSG00000253299, ENSG00000253320, ENSG00000253330,
ENSG00000253340, ENSG00000253341, ENSG00000253346, ENSG00000253348, ENSG00000253374, ENSG00000253379, ENSG00000253380, ENSG00000253384, ENSG00000253390, ENSG00000253394, ENSG00000253395, ENSG00000253396, ENSG00000253401, ENSG00000253410, ENSG00000253421, ENSG00000253428, ENSG00000253429, ENSG00000253438, ENSG00000253445, ENSG00000253454, ENSG00000253455, ENSG00000253468, ENSG00000253512, ENSG00000253520, ENSG00000253535,
ENSG00000253543, ENSG00000253549, ENSG00000253552, ENSG00000253553, ENSG00000253567, ENSG00000253569, ENSG00000253582, ENSG00000253603, ENSG00000253615, ENSG00000253618, ENSG00000253630, ENSG00000253666, ENSG00000253669, ENSG00000253680, ENSG00000253688, ENSG00000253691, ENSG00000253695, ENSG00000253698, ENSG00000253711, ENSG00000253712, ENSG00000253723, ENSG00000253771, ENSG00000253778, ENSG00000253801, ENSG00000253808,
ENSG00000253817, ENSG00000253819, ENSG00000253834, ENSG00000253840, ENSG00000253843, ENSG00000253845, ENSG00000253852, ENSG00000253853, ENSG00000253861, ENSG00000253869, ENSG00000253879, ENSG00000253887, ENSG00000253894, ENSG00000253899, ENSG00000253907, ENSG00000253917, ENSG00000253921, ENSG00000253940, ENSG00000253952, ENSG00000253966, ENSG00000253980, ENSG00000253981, ENSG00000254010, ENSG00000254013, ENSG00000254027,
ENSG00000254054, ENSG00000254067, ENSG00000254070, ENSG00000254079, ENSG00000254086, ENSG00000254091, ENSG00000254099, ENSG00000254104, ENSG00000254111, ENSG00000254119, ENSG00000254120, ENSG00000254131, ENSG00000254140, ENSG00000254163, ENSG00000254170, ENSG00000254183, ENSG00000254186, ENSG00000254197, ENSG00000254215, ENSG00000254216, ENSG00000254223, ENSG00000254233, ENSG00000254240, ENSG00000254246, ENSG00000254255
